Organism: Mus musculus
Source: Gene Ontology annotations
Aspect: biological process
Evidence codes: IGI genetic interaction; IMP mutant phenotype; ISO sequence orthology

Genes annotated directly (4):
- Cpa3 (carboxypeptidase A3, mast cell): acts upstream of or within, IGI with Mcpt4 PMID:15173164
- Ndst2 (N-deacetylase/N-sulfotransferase (heparan glucosaminyl) 2): acts upstream of or within, IMP PMID:15173164
- Mcpt4 (mast cell protease 4): acts upstream of or within, IGI with Cpa3 PMID:15173164
- Kcnn4 (potassium intermediate/small conductance calcium-activated channel, subfamily N, member 4): involved in, ISO

Further genes annotated to more specific terms (12):
Ace, Ace2, Ace3, Anpep, Atp6ap2, Enpep, Lvrn, Mme, Prcp, Prep, Ren1, Ren2

GO term: regulation of angiotensin levels in blood
The process that modulates the level of any of the various angiotensinogen proteolytic products in the blood. This occurs by the proteolytic cleavage of angiotensinogen, and its proteolytic products, to create a variety of active peptide hormones, such as angiotensin I and angiotensin II, as well as through the removal of these peptides from the circulation.
Identifier: GO:0002002
Synonyms: regulation of blood angiotensin level
Parent terms: is a regulation of hormone levels; part of regulation of systemic arterial blood pressure by circulatory renin-angiotensin
Child terms with annotated genes: angiotensin maturation (13)
